# POU5F1B (POU class 5 homeobox 1B)

Organism: Homo sapiens
Source: ChEA3 tissue library, fibroblast
Content: genes co-expressed with the factor in samples of this tissue

Co-expressed genes (300):
SPMIP5, KCNK3, MAS1, RP11-15G8.1, SCRG1, CRX, NPFFR1, PTCHD1, MKRN9P, FTLP2, SLC36A2, TMEM78, FRMPD3, ASGR1, PEAK3, CA5A, CLEC7A, SLC6A20, AC156455.2, ATP1B4, CFAP97D1, SLC26A8, NOS1, XKR4, OLA1P3,
RHOH, TRPM8, FAM186A, LGI1, FAM221A, SLC36A3, FFAR2, WBP2NL, ASRGL1, SFTPB, RP11-809N15.3, GPR157, CFAP107, ALOX12P2, ZYG11A, GPR37L1, ZBTB25, RP11-536C10.3, CDH17, RP1-34L19.1, SLC14A2, TTLL9, PRKN, AC007040.11, NR1I3,
LDLRAD1, TMPRSS11BNL, RP11-567M21.3, DGKB, TRA2A, AC004019.10, GGT6, ZFP14, KB-1980E6.2, RP11-480I12.9, SH2D3A, FCRL2, ESR2, ZNF891, ABCC13, LCA5L, MEIOC, STRC, FAR2P1, SLC15A2, DOCK8, PDE6A, RPS6P20, CEACAM8, PSPN,
MDM4, SKIDA1, SLC16A10, PRRG4, ABCC6, TVP23C, SIGLEC10, CFAP92, RP11-624J6.2, RNF125, PRAM1, BDH1, IKZF3, LA16C-431H6.6, RP11-307A17.2, SLC15A1, RIMS2, LCN15, CEACAM22P, STRN3, CFAP69, TNFRSF9, ANKLE1, FGF13, RASSF6,
CIROZ, C1orf167, SCLY, IYD, KLK10, SHC1P2, GP2, C2orf81, CCNB3P1, ZNF557, PHACTR1, PDE1B, NLRP12, SRARP, MDS2, AP002962.1, PAN3, NOS2P3, FRRS1L, RP11-583F2.1, ZNF785, EFCAB3, SLC52A1, TMEM105, TCF23,
COL28A1, SERPINA10, ACKR2, RPS6KA5, RP11-503N18.5, TTC39C, CRPPA, SLC26A4, RND1, RP11-1348G14.1, HAMP, HLA-DQB1, FAM76A, MORN3, KLRD1, ALDH6A1, RP11-124D2.7, RP11-123C21.2, C4BPB, RSPH10B2, ZNF419, KIN, TNIP3, RDH16, ZNF19,
CTCFL, PCBD2, MOGAT3, CHST6, PCDHGA8, LGSN, LYL1, WDR97, PTPN7, KIR3DX1, ANKS1B, CD180, ARHGAP15, WNT9B, FUT2, TESPA1, RSPH10B, ACSM2A, RP11-333E13.4, CICP27, PROSER3, DNAAF1, BICC1, TSLIG3C, GAN,
RP11-551L14.4, NDRG2, ZNF506, MGAT4C, ZNF793, ZNF345, RP11-74M13.4, DNAJB5P1, SEC14L4, SLCO1A2, AC016712.1, FUT6, CCDC150, RAP2B, RBMY2FP, ZNG1E, PDZD7, C2orf68, DAAM1, HSPE1P10, ICA1, ZDHHC8BP, TBL1XR1, EYS, SLC24A2,
FBXO48, CARD14, YWHAQP5, DPYSL2, TRMT9B, FCN1, CTD-2521M24.4, ZNF285, ABHD18, ATP10B, AC083899.1, PTAFR, SLC23A3, LYRM7, RP11-9D8.1, HYAL4, CTB-134H23.3, CREG2, CSNK1A1, MYH7B, TMEM191C, VWA5B1, GPR83, SPN, BAG4,
STK31, CYP2B7P, FCRL5, RP11-153M7.3, PRR19, FAM124A, CYP4F8, MOBP, SPATA6L, TAF8, RP5-961K14.2, RNFT2, ARL11, SLC30A7, DMBT1L1, RBFOX3, PINLYP, BROX, NCMAP, INO80C, TLK1, CPAMD8, RP11-111M22.2, MTCO1P25, MPZL3,
PRSS40A, ENTPD1, RP5-1000K24.2, RP11-466F5.6, NDE1P2, TNFSF14, HIF3A, CASP10, AC074141.3, ALG14, ADGRG2, ASPA, MAST3, AC002429.5, LHFPL1, SLC25A16, RP11-208P4.1, AP1S3, RP11-310N16.1, CDC42SE2, LCLAT1, BCL10, NEK5, ZNF320, PGM5P2,
EEF1A1P2, TASL, LILRB5, TCERG1L, ZNF284, MZB1, RP1-13D10.3, NUGGC, STAC2, SHISA9, APOBEC3G, RP11-217O12.1, C6orf132, AP000362.1, RPS6KL1, MAB21L3, CRIP1P4, CDC20B, HTN1, CR1, LAIR1, RP11-362F19.2, LDHAL6CP, CTD-2554C21.2, ZDHHC15
